Plasmacytoid Dendritic cell(pDC) Blood Human
Homo sapiens, Enrichr library CellMarker 2024

Set type: marker genes of a cell type
Resource: http://bio-bigdata.hrbmu.edu.cn/CellMarker/

Genes (18):
- GZMB (granzyme B)
- IRF8 (interferon regulatory factor 8)
- ITM2C (integral membrane protein 2C)
- CD34 (CD34 molecule)
- IRF7 (interferon regulatory factor 7)
- IL3RA (interleukin 3 receptor subunit alpha)
- JCHAIN (joining chain of multimeric IgA and IgM)
- CLEC4C (C-type lectin domain family 4 member C)
- TCF4 (transcription factor 4)
- NELL1 (neural EGFL like 1)
- TLR9 (toll like receptor 9)
- SERPINF1 (serpin family F member 1)
- GATA2 (GATA binding protein 2)
- TLR7 (toll like receptor 7)
- CD4 (CD4 molecule)
- MPEG1 (macrophage expressed 1)
- LILRA4 (leukocyte immunoglobulin like receptor A4)
- MZB1 (marginal zone B and B1 cell specific protein)
